positive regulation of phosphorus metabolic process
Homo sapiens, Harmonizome dataset GO Biological Process Annotations

Any process that increases the frequency, rate or extent of the chemical reactions and pathways involving phosphorus or compounds containing phosphorus. (Gene Ontology, GO_0010562)

Link: http://amigo.geneontology.org/amigo/term/GO:0010562
Set type: biological process
Association: gene-biological process associations from curated gene annotations
Measurement: association by literature curation

Genes (957):
ABCA1, ABCA7, ABI1, ABL1, ABL2, ACADVL, ACE, ACKR3, ACR, ACSL1, ACSL3, ACVR1, ACVR1B, ACVR2A, ACVR2B, ACVRL1, ADAM17, ADAM8, ADAM9, ADCY1, ADCY2, ADCY3, ADCY4, ADCY5, ADCY6,
ADCY7, ADCY8, ADCY9, ADCYAP1, ADCYAP1R1, ADD1, ADIPOQ, ADM, ADORA1, ADORA2A, ADORA2B, ADORA3, ADRA1A, ADRA1B, ADRA2A, ADRA2B, ADRA2C, ADRB1, ADRB2, ADRB3, AFAP1L2, AGT, AGTR2, AIF1, AJUBA,
AKAP12, AKAP5, AKAP6, AKAP9, AKT1, AKT2, AKTIP, ALK, ALOX12B, ALOX15, ALS2, AMBRA1, ANG, ANGPT1, ANGPT4, ANKLE2, ANKRD6, ANXA2, APOC2, APOE, AR, ARAF, AREG, ARFGAP1, ARHGAP8,
ARHGEF2, ARL2BP, ARL6IP5, ARRB1, ARRB2, ASNS, ATF3, ATF4, ATF6, ATG14, ATP2B4, ATP6AP1, ATP6V0D1, AVP, AVPI1, AVPR2, AXIN1, AXIN2, BAD, BAG4, BAK1, BANK1, BAX, BCAR3, BCL10,
BCL2, BDNF, BIRC7, BMP10, BMP15, BMP2, BMP3, BMP4, BMP5, BMP6, BMP7, BMP8A, BMP8B, BMPER, BMPR1A, BMPR2, BRAF, BTBD10, C1QTNF1, C1QTNF2, C3, C5, C5AR1, C5AR2, CAB39,
CACUL1, CALCA, CALCR, CALCRL, CALR, CAMK1, CAMK2D, CAMP, CAP1, CAP2, CAPRIN2, CARD10, CARD14, CARD9, CARTPT, CAV1, CAV2, CAVIN3, CCDC88A, CCK, CCL19, CCL2, CCL21, CCL3, CCL5,
CCN1, CCN2, CCNB1, CCND1, CCND2, CCND3, CCNK, CCNQ, CCNY, CCR1, CCR7, CD24, CD27, CD300A, CD36, CD3E, CD4, CD40, CD44, CD74, CD80, CD81, CDC25B, CDC42, CDCA2,
CDH2, CDK1, CDK10, CDK2AP1, CDK5, CDK5R1, CDK5R2, CDK9, CDKN1A, CDON, CEMIP, CENPE, CHI3L1, CHP2, CHRM1, CHRM2, CHRM3, CHRM4, CHRM5, CHRNA3, CIB1, CIMAP3, CLCF1, CLIP3, CLSPN,
CLU, CNEP1R1, CNTF, COPS8, CREBL2, CRH, CRHR1, CRIPTO, CRK, CRKL, CRLF1, CSF1, CSF1R, CSF2, CSF3, CSK, CSNK1D, CSNK2B, CSPG4, CTDSP2, CTF1, CTNNB1, CUL7, CXCL10, CXCL11,
CXCL8, CXCL9, CXCR4, CXXC1, CYSLTR2, DAB1, DAB2, DAB2IP, DAXX, DBF4B, DBNL, DCC, DCTN1, DDIT3, DDR2, DDRGK1, DDX11, DIRAS1, DIRAS2, DIXDC1, DLC1, DLG1, DNAJB11, DNAJB9, DNAJC27,
DNAJC3, DOCK7, DOK7, DRD1, DRD2, DRD3, DRD4, DRD5, DSCAM, DSTYK, DUSP12, DUSP15, DUSP19, DUSP22, DUSP26, DVL2, DVL3, DYNAP, ECT2, EDA2R, EDEM1, EDN1, EDN3, EDNRA, EDNRB,
EEF1A2, EFNA1, EFNA5, EGF, EGFR, EHD4, EIF2AK2, EIF2AK3, EIF2S1, ELANE, EMP2, ENG, EPGN, EPHA4, EPHA8, EPO, ERBB2, ERBB3, ERBB4, ERCC6, EREG, ERN1, ERP29, EXTL3, EZH2,
F2, F2R, F2RL1, FABP3, FBH1, FBXW7, FCER1A, FFAR4, FGA, FGB, FGF1, FGF10, FGF13, FGF18, FGF19, FGF2, FGF20, FGF21, FGF23, FGF4, FGF7, FGF9, FGFR1, FGFR2, FGFR3,
FGFR4, FGG, FGR, FIZ1, FKBP14, FLCN, FLT1, FLT3, FLT3LG, FLT4, FNDC1, FNIP1, FNIP2, FPR1, FRS2, FSHR, FZD1, FZD10, FZD2, FZD4, FZD5, FZD7, FZD8, GAB1, GADD45A,
GADD45B, GADD45G, GAREM1, GAS6, GATA1, GBA1, GCG, GCK, GCKR, GCNT2, GDF1, GDF10, GDF11, GDF15, GDF2, GDF3, GDF5, GDF6, GDF7, GDF9, GFPT1, GH1, GHR, GHRH, GHRHR,
GHRL, GIPR, GLIPR2, GLMN, GLP1R, GNAI2, GNAL, GNG3, GOSR2, GPER1, GPLD1, GPR161, GPR183, GPR21, GPR3, GPR37, GPR37L1, GPR52, GPR55, GPR65, GPRC5B, GRB10, GREM1, GRK1, GRM1,
GRM4, GRM5, GSK3A, GSK3B, GUCA1A, GUCA1B, GUCA1C, GUCA2A, GUCA2B, GUCY1A1, GUCY1A2, HACD3, HAX1, HDAC3, HDGF, HERPUD1, HES1, HES5, HFE, HGF, HIPK2, HMGCR, HPX, HRAS, HRH1,
HRH2, HRH3, HRH4, HSP90AB1, HSP90B1, HSPA2, HSPA5, HTR2A, HTR2B, HTR2C, HTR4, HYOU1, ICAM1, IFNA10, IFNA14, IFNA16, IFNA17, IFNA2, IFNA21, IFNA4, IFNA5, IFNA6, IFNA7, IFNA8, IFNB1,
IFNE, IFNG, IFNK, IFNL1, IFNW1, IGBP1, IGF1, IGF1R, IGF2, IGFBP1, IGFBP3, IGFBP4, IKBKG, IL11, IL12A, IL12B, IL13, IL15, IL18, IL1A, IL1B, IL1RN, IL2, IL20, IL21,
IL23A, IL23R, IL24, IL26, IL3, IL31RA, IL34, IL4, IL5, IL6, IL6R, IL6ST, ILK, INHA, INHBA, INHBB, INHBC, INHBE, INS, INSL3, INSR, IQGAP1, IQGAP3, IRAK1, IRAK2,
IRS1, ISL1, ITGA1, ITGA2, ITGA5, ITGA6, ITGB1, ITGB1BP1, ITGB3, ITLN1, ITSN1, JAK2, JTB, KCTD20, KDELR3, KDR, KIDINS220, KIF14, KISS1R, KIT, KITLG, KL, KLB, KLHDC3, KNDC1,
KRAS, KSR1, LACRT, LAMTOR1, LAMTOR2, LAT, LATS1, LCK, LCP2, LEFTY1, LEFTY2, LEP, LHCGR, LIF, LMNA, LPAR1, LPAR2, LPAR3, LRP8, LRRK1, LRRK2, LRRN3, LTBR, LTF, LYN,
MAD2L2, MADD, MAGED1, MAGI2, MAGI3, MALT1, MAP2K1, MAP2K2, MAP2K3, MAP2K4, MAP2K5, MAP2K6, MAP2K7, MAP3K1, MAP3K10, MAP3K11, MAP3K12, MAP3K13, MAP3K14, MAP3K15, MAP3K19, MAP3K2, MAP3K20, MAP3K21, MAP3K3,
MAP3K4, MAP3K5, MAP3K6, MAP3K7, MAP3K8, MAP3K9, MAP4K1, MAP4K2, MAP4K5, MAPK1, MAPK10, MAPK11, MAPK14, MAPK15, MAPK3, MAPK8IP2, MAPK8IP3, MAPK9, MAPKAPK2, MAPKAPK3, MAPKAPK5, MAPRE3, MARK2, MAS1, MAVS,
MBTPS1, MBTPS2, MC1R, MC2R, MC3R, MC4R, MC5R, MDFI, MDFIC, MEF2C, MET, MID1, MIF, MINK1, MLST8, MMD, MMD2, MMP9, MOB1B, MOB2, MOS, MRAP, MRAP2, MRE11, MST1R,
MSTN, MT3, MTNR1A, MTOR, MUC20, MUL1, MUSK, MYDGF, NBN, NCKAP1L, NDRG4, NEK1, NEK10, NENF, NEURL1, NF1, NGF, NIBAN1, NKX3-1, NOD1, NOD2, NODAL, NOS1, NOS2, NOS3,
NOX1, NOX4, NPNT, NPPC, NPR1, NPTN, NRAS, NRG1, NRG3, NRK, NRP1, NSMF, NTF3, NTRK1, NTRK2, NTRK3, OPRD1, OPRM1, OSM, OSTN, P2RX7, P2RY1, P2RY11, PAK1, PAK2,
PAK3, PARK7, PARP16, PDCD10, PDE5A, PDE6G, PDE6H, PDGFA, PDGFB, PDGFC, PDGFRA, PDGFRB, PDIA5, PDIA6, PDPK1, PELI2, PF4, PFKFB1, PFKFB2, PFN2, PHIP, PID1, PIK3CA, PIK3CB, PIK3CG,
PIK3R5, PIK3R6, PILRB, PIN1, PINK1, PKD1, PKD2, PKN1, PLA2G1B, PLA2G2A, PLA2G5, PLA2G6, PLAUR, PLCB1, PLCE1, PLCG1, PLEK, PLK1, PLPP3, POU1F1, PPARGC1A, PPARGC1B, PPP1R15A, PPP1R16B, PPP1R7,
PPP2CA, PPP2R3C, PPP2R5A, PPP2R5B, PREB, PRKAA1, PRKACA, PRKACB, PRKACG, PRKAG1, PRKAG2, PRKAR1A, PRKAR1B, PRKAR2A, PRKAR2B, PRKCA, PRKCD, PRKCE, PRKCZ, PRKD1, PRKD2, PRLR, PROK1, PROK2, PROM2,
PROX1, PRR5, PRR5L, PSEN1, PSMD10, PSRC1, PTGIR, PTH, PTH1R, PTHLH, PTK2, PTK2B, PTPA, PTPN1, PTPN11, PTPRC, PXN, PYCARD, RAC1, RACK1, RAD50, RAF1, RALB, RAMP1, RAMP2,
RAP1A, RAP1B, RAP2A, RAP2B, RAP2C, RAPGEF1, RAPGEF2, RAPGEF3, RARA, RARRES2, RASGRP1, RB1CC1, RBPMS, RCVRN, RELN, RGCC, RICTOR, RIPK1, RIPK2, RIPK3, RLN2, RPS27A, RPS6KA4, RPS6KA5, RPTOR,
RSPO1, RUNDC3A, RXFP2, RYK, S100A12, S100A7, S1PR2, SAA1, SASH1, SBK2, SCIMP, SDC4, SDCBP, SEC31A, SEMA4C, SEMA4D, SEMA7A, SENP2, SERP1, SERPINF2, SFRP2, SHC1, SHC2, SIRT1, SLC11A1,
SLC27A1, SMAD3, SMAD4, SMPD1, SMYD3, SNCA, SNX9, SOD1, SORBS3, SOX2, SOX9, SPAG9, SPDYA, SPHK1, SPRY2, SQSTM1, SRC, SRCIN1, SRPRA, SRPRB, SSR1, SSTR4, STIL, STK11, STK25,
STK3, STK4, STOML2, STRADA, STRADB, SYK, SYMPK, SYVN1, TAAR1, TAAR2, TAAR5, TAAR6, TAAR8, TAB1, TAB2, TAB3, TAOK1, TAOK2, TAOK3, TATDN2, TBK1, TBX1, TEK, TENM1, TERF2IP,
TFF2, TGFA, TGFB1, TGFB2, TGFB3, TGFBR1, TGFBR2, THBS1, THBS4, THPO, TIMP2, TIRAP, TLN1, TLR3, TLR4, TLR6, TLR9, TNF, TNFRSF10A, TNFRSF10B, TNFRSF11A, TNFRSF14, TNFRSF1A, TNFSF11, TNFSF15,
TNIK, TNK2, TOM1L1, TP53, TP73, TPD52L1, TPP1, TPX2, TRAF2, TRAF4, TRAF6, TRAF7, TREM2, TRIM5, TSHR, TSPYL2, TTK, TXN, UBA52, UBB, UBC, UCN, UNC119, UNC5CL, VANGL2,
VAPB, VAV2, VAV3, VEGFA, VEGFC, VIP, VIPR2, VLDLR, VRK3, VTN, WFS1, WIPI1, WNK3, WNT1, WNT11, WNT16, WNT3A, WNT5A, WNT7A, WNT7B, WWC1, XBP1, XDH, YIF1A, YWHAB,
ZBTB17, ZEB2, ZFP91, ZNF16, ZNF622, ZP3, ZP4
